# cAMP response element binding protein binding (GO:0008140)

Organism: Mus musculus
Source: miEAA, GO Annotations indirect mature

microRNAs (27):
- mmu-miR-129-1-3p
- mmu-miR-129-2-3p
- mmu-miR-149-5p
- mmu-miR-17-5p
- mmu-miR-181a-5p
- mmu-miR-1896
- mmu-miR-1954
- mmu-miR-19b-3p
- mmu-miR-1b-5p
- mmu-miR-205-5p
- mmu-miR-24-3p
- mmu-miR-26a-5p
- mmu-miR-290a-5p
- mmu-miR-292a-5p
- mmu-miR-301b-3p
- mmu-miR-3087-3p
- mmu-miR-340-5p
- mmu-miR-3470a
- mmu-miR-3470b
- mmu-miR-377-3p
- mmu-miR-425-5p
- mmu-miR-451a
- mmu-miR-466f-3p
- mmu-miR-466m-3p
- mmu-miR-466o-3p
- mmu-miR-687
- mmu-miR-758-3p
